pronephric distal early tubule
Danio rerio, Alliance of Genome Resources curated wild-type expression

Portion of the pronephric duct (or tubule as described by Wingert et al, 2007) which is just posterior to the proximal straight tubule.

Identifier: ZFA:0001622
Synonyms: pronephric distal early tubules
Parent terms: is a anatomical entity; is a duct; part of pronephric duct
Aspect: zebrafish anatomy

Genes expressed here (30):
- stc1 (stanniocalcin 1): (Pharyngula:Prim-25, RNA in situ) PMID:30394875; (Pharyngula:Prim-5, RNA in situ) PMID:30394875; 1 more
- hnf1bb (HNF1 homeobox Bb): (Segmentation:26+ somites, RNA in situ) PMID:21761484
- slc4a2a (solute carrier family 4 member 2a): (Pharyngula:Prim-5, RNA in situ) PMID:17953490; (Pharyngula:Prim-5, RNA in situ) PMID:18787069; 2 more
- fosab (Fos proto-oncogene, AP-1 transcription factor subunit b): (Hatching:Long-pec, RNA in situ) PMID:36077499
- slc5a9 (solute carrier family 5 member 9): (Larval:Day 4, RNA in situ) PMID:31188030; (Larval:Protruding-mouth, RNA in situ) PMID:31188030; 2 more
- pou3f3a (POU class 3 homeobox 3a): (Segmentation:26+ somites, RNA in situ) PMID:21761484
- epcam (epithelial cell adhesion molecule): (Pharyngula:Prim-25, RNA in situ) PMID:30394875; (Hatching:Long-pec, RNA in situ) PMID:30394875; 1 more
- emx1 (empty spiracles homeobox 1): (Segmentation:26+ somites, RNA in situ) PMID:30575756
- irx3b (iroquois homeobox 3b): (Segmentation:26+ somites, RNA in situ) PMID:21761484; (Pharyngula:Prim-5, RNA in situ) PMID:23160512; 2 more
- irx1a (iroquois homeobox 1a): (Pharyngula:Prim-5, RNA in situ) PMID:36551976; (Pharyngula:Prim-5, RNA in situ) PMID:31160420
- rfx2 (regulatory factor X, 2 (influences HLA class II expression)): (Hatching:Long-pec, RNA in situ) PMID:17953490
- hnf1ba (HNF1 homeobox Ba): (Hatching:Long-pec, RNA in situ) PMID:30394875; (Segmentation:26+ somites, RNA in situ) PMID:21761484; 1 more
- pou3f3b (POU class 3 homeobox 3b): (Segmentation:26+ somites, RNA in situ) PMID:21761484
- ocrl (OCRL inositol polyphosphate-5-phosphatase): (Pharyngula:Prim-5, RNA in situ) PMID:22680056; (Hatching:Long-pec, RNA in situ) PMID:22680056
- kcnj1a.1 (potassium inwardly rectifying channel subfamily J member 1a, tandem duplicate 1): (Larval:Protruding-mouth, RNA in situ) PMID:34558132; (Pharyngula:Prim-5, RNA in situ) PMID:34558132; 7 more
- krt18a.1 (keratin 18a, tandem duplicate 1): (Hatching:Long-pec, RNA in situ) PMID:30394875; (Segmentation:26+ somites, RNA in situ) PMID:30394875
- ppargc1a (peroxisome proliferator-activated receptor gamma, coactivator 1 alpha): (Segmentation:26+ somites, RNA in situ) PMID:30475208
- pax2a (paired box 2a): (Hatching:Long-pec, RNA in situ) PMID:17953490; (Pharyngula:Prim-5, RNA in situ) PMID:17953490
- clcnk (chloride voltage-gated channel K): (Pharyngula:Prim-5, RNA in situ) PMID:23160512; (Pharyngula:Prim-5, RNA in situ) PMID:25236920; 4 more
- tbx2a (T-box transcription factor 2a): (Segmentation:26+ somites, RNA in situ) PMID:30575756
- soul2 (heme-binding protein soul2): (Hatching:Long-pec, RNA in situ) PMID:21440679
- mecom (MDS1 and EVI1 complex locus): (Segmentation:26+ somites, RNA in situ) PMID:30575756
- atp1a1a.4 (ATPase Na+/K+ transporting subunit alpha 1a, tandem duplicate 4): (Hatching:Long-pec, RNA in situ) PMID:30394875; (Segmentation:26+ somites, RNA in situ) PMID:30394875; 1 more
- cdh17 (cadherin 17, LI cadherin (liver-intestine)): (Pharyngula:Prim-25, RNA in situ) PMID:30394875; (Pharyngula:Prim-5, RNA in situ) PMID:30394875; 9 more
- slc12a3 (solute carrier family 12 member 3): (Hatching:Long-pec, RNA in situ) PMID:33987838
- etv5a (ETS variant transcription factor 5a): (Segmentation:26+ somites, RNA in situ) PMID:26827902
- cimap1b (ciliary microtubule associated protein 1B): (Segmentation:26+ somites, RNA in situ) PMID:26827902
- tfap2a (transcription factor AP-2 alpha): (Pharyngula:Prim-5, RNA in situ) PMID:31160420; (Segmentation:26+ somites, RNA in situ) PMID:31160420; 1 more
- slc12a1 (solute carrier family 12 member 1): (Larval:Day 4, RNA in situ) PMID:31160420; (Larval:Protruding-mouth, RNA in situ) PMID:22848617; 27 more
- tbx2b (T-box transcription factor 2b): (Segmentation:26+ somites, RNA in situ) PMID:30575756
